Organism: Drosophila melanogaster
Source: Alliance of Genome Resources disease annotations
Evidence codes: IEA electronic annotation

Associated genes (1):
- CG12107 (uncharacterized protein): implicated via orthology, IEA based on RAB5IF (Hsa)

Disease: craniofacial dysmorphism, skeletal anomalies, and impaired intellectual development syndrome 2
A craniofacial dysmorphism, skeletal anomalies, and mental retardation syndrome that is characterized by flat face, low-set ears, and cleft lip and palate, as well as costovertebral anomalies including bifid and fused ribs, vertebral segmentation defects, and scoliosis. Intellectual delay can be severe, with absent speech and that has material basis in homozygous mutation in the RAB5IF gene on chromosome 20q11.
Identifier: DOID:0081125
Synonyms: CFSMR2
Parent terms: is a craniofacial dysmorphism, skeletal anomalies, and mental retardation syndrome
